GO term: cysteine-dependent adenosine diphosphate thiazole synthase activity
Species: Schizosaccharomyces pombe
Database: Gene Ontology annotations
Description: Catalysis of the reaction: [ADP-thiazole synthase]-L-cysteine + glycine + NAD(+) = [ADP-thiazole synthase]-dehydroalanine + ADP-5-ethyl-4-methylthiazole-2-carboxylate + 2 H(+) + 3 H2O + nicotinamide.
Identifier: GO:0160205
Synonyms: suicide thiamine thiazole synthase activity
Parent terms: is a pentosyltransferase activity
Aspect: molecular function
Evidence codes: IEA electronic annotation

Genes annotated directly (1):
- thi2 (thiamine thiazole synthase): enables, IEA
